SCH 23390
Homo sapiens, Probes & Drugs

Targets (17):
- HTR2B (5-hydroxytryptamine receptor 2B): biochemical pActivity 7.15
- DRD1 (dopamine receptor D1): antagonist; biochemical pActivity 9.5; cellular pActivity 8.91
- LMNA (lamin A/C): biochemical pActivity 4.8
- HTR3A (5-hydroxytryptamine receptor 3A): biochemical pActivity 5.41
- KCNJ6 (potassium inwardly rectifying channel subfamily J member 6): antagonist; biochemical pActivity 4.6
- HTR2C (5-hydroxytryptamine receptor 2C): biochemical pActivity 7.39
- DRD5 (dopamine receptor D5): antagonist; biochemical pActivity 9.2; cellular pActivity 9.25
- DRD3 (dopamine receptor D3): biochemical pActivity 5.97
- ADCY2 (adenylate cyclase 2): biochemical pActivity 7.4
- HTR2A (5-hydroxytryptamine receptor 2A): biochemical pActivity 7.88
- HTR6 (5-hydroxytryptamine receptor 6): biochemical pActivity 5.6
- DRD4 (dopamine receptor D4): biochemical pActivity 5.5
- KCNJ4 (potassium inwardly rectifying channel subfamily J member 4): antagonist
- ADRA2C (adrenoceptor alpha 2C): biochemical pActivity 6.68
- NFO: biochemical pActivity 4.3
- DRD2 (dopamine receptor D2): biochemical pActivity 6.16
- HTR1A (5-hydroxytryptamine receptor 1A): biochemical pActivity 6.18
